Organism: Homo sapiens
Source: Harmonizome dataset GeneSigDB Published Gene Signatures
Set type: PubMedID
Association: gene-PubMedID associations by PubMedID of publication reporting gene signature
Measurement: association by data aggregation

Genes (23):
CXCL5, CXCL8, FARP2, GDI1, ICAM1, IL6, IRF1, JUNB, NFKB1, NFKB2, NRDC, PHLDA1, PPID, PSMD3, PTGS2, RAB9A, RELB, SQSTM1, TNFAIP3, TNFRSF6B, UBE2M, USP10, ZFP36

Gene list: 16207250-Table2
Study: PMID:16207250
Link: http://genesigdb.org/genesigdb/signaturedetail.jsp?signatureId=16207250-Table2
